DisGeNET
Organism: Homo sapiens
Source: Enrichr
Each entry lists genes associated with a disease.

## Zoonoses
Genes: AHI1, BST2, MMP12, IFITM3, NCKIPSD, CASP12, PRNP

## acute aortic dissection
Genes: ACTA2, CSF3, IL6, CXCR2, CXCL1, JAK2, PRKG1

## anaphylaxis
Genes: LTB4R, CYSLTR2, ASPG, NLRP3, PECAM1, MPO, KNG1

## anxiety generalized
Genes: APP, PSEN1, COMT, SLC6A3, SLC6A4

## aspirin sensitivity
Genes: PIK3CA, KRAS, POU2F3, LYST, LTC4S

## asthma with copd
Genes: ACE, CXCR2, MIR145, CXCR4, FAM13A, GC

## beta-Galactosidase Deficiency
Genes: NEU3, CTSA, GALNS, GLB1, HEXA, NEU1

## body fat percentage (physical finding)
Genes: TUFM, FTO, CRTC1, IRS1, DYM, COBLL1, IGF2BP1, WDR41

## brain cyst
Genes: IL22, CST1, IL21, ARX, MRAP, IL17C

## cardiac symptom
Genes: DES, ARSB, SGCD, KCNQ1, GAA, KCNA3, FXN

## carotid disease
Genes: IL1RN, IL6, MMP3, PRNP, HP

## cerebellar function
Genes: CSTB, ATXN7, CAMTA1, UBE3A, KCNK3

## colon (non-specific) lesion
Genes: IL5, SMAD3, LGALS3, KIT, ERBB2, RAG2

## colon cancer liver metastasis
Genes: OBP2A, KIF22, CCL5, CEACAM5, SLC5A5

## delta beta^0^ Thalassemia
Genes: YY1, PSMB6, HBFQTL2, HBB, HBA1, HBA2, DLL1

## delta-Thalassemia
Genes: HBB, HBA1, HBD, HBA2

## edema disease
Genes: IL33R, SULT2A1, ST2, SDCBP, SDCBP2

## eyelids (symptom)
Genes: EGF, NTRK1, COL5A2, PLXNA3, APOE, FOXL2, SLC27A4, APOB

## fertility disorders
Genes: CRISP2, CXCL8, TLR2, IL4, IL10, IL6, TLR4

## hazardous drinking
Genes: PER2, ALDH2, ADH1B, AVP, SLC6A4

## hepatitis immune
Genes: HPGDS, HCAR1, AIRE, HAMP, GSTT1

## heroin abuse
Genes: HPGDS, BDNF, HTR1B, HTR2A, OPRM1, ELK1, COMT, DRD4

## impaired motor coordination
Genes: BTG1, ATP13A2, CCND1, FGFR1, ST3GAL2, FGFR2

## lupus erythematodes
Genes: CREBBP, DNASE1, MOG, MTR, FAS, FASLG

## malignant tumor of lingual tonsil
Genes: CDKN2A, CDKN2B, FOS, BCL2, AGER, JUNB, TP53

## manic symptom
Genes: DAOA, P2RX7, CSRP1, HTR2A, ANKK1, DRD2, COMT

## mass lesion
Genes: GRIA2, GRIA3, GRM3, GRIA1, PPY, GRIN1, GRM2

## metabolic disturbance
Genes: MT2A, MTNR1B, ABCC6, GNB3, ETHE1, PPARG, UOX

## neurological disability
Genes: IL17A, IL4, IL10, IL6, IL23A, MTR, OPA1, MIR320A

## ovarian serous tumor
Genes: PELP1, DAB2, DOC2A, PTPRZ1, PTN, TSC2

## polyp benign
Genes: STK11, H2AX, MT-CO2, CNNM4, TP53, PTGS2

## prenatal alcohol exposure
Genes: NTRK2, HAND1, HAND2, IGF2, VEGFA

## proliferative nephritis unspecified
Genes: ACAN, CR1, IL22, ACE, GATA3, IL17D, FOXP3, LIMA1

## pseudohermaphrodite (non-specific)
Genes: AR, DOCK11, LINC01194, SRD5A2, HSD17B3, HSD17B13, HSD17B7, CHST3

## psychosocial stressor
Genes: CXCL8, POMC, IL6, OXTR, CCND1, BDNF, NOS1, DRD2

## refractory CML
Genes: BCR, PRKAA2, ABL1, PRKAB1, PRKAA1

## relapsing chronic myelogenous leukemia
Genes: GSTK1, EXOSC5, FLT3, PTK2B, SLCO6A1, ABL1, IL2

## response to SSRI
Genes: PDZD2, AUTS2, MTMR12, CYP2D6, SEPTIN3, STMN2, PPP4R3A, DCLK2

## response to fenofibrate
Genes: AHCYL2, DOCK4, DDX54, CD36, PPARGC1B

## secondary myelodysplastic syndromes
Genes: CSF3, KMT2A, DNMT3A, FANCB, RUNX1, RARS1

